APOA5 (Homo sapiens): relations recorded in MSigDB transcription factor motif sets

APOA5 has its expression controlled by MAX; MYC; MYCN; NR1H4; PAX4; REPIN1; TCF3.